Organism: Homo sapiens
Source: Enrichr library UK Biobank GWAS v1
Set type: genes mapped to variants associated with a trait
Resource: https://www.ukbiobank.ac.uk/tag/gwas/

Genes (122):
ABCA1 ABCA12 ACO1 ACTC1 ACVR2A ADGRL2 ADGRL3 AFAP1 AFF3 AKAIN1 ANAPC1 ANGPT1 ANO10 API5 ARHGEF12 ATP1B1 BLK BMPR1A BMS1 BPIFB6 CAV2 CDK14 CEP350 CEP85L CHL1
CLMP COL24A1 CPEB3 CRISPLD2 CRYBA4 DGKG DNAJB9 DST DTWD2 EFNA5 EPB41L4A EPHA10 EYA4 FKBP1C FMNL2 FOXB1 FOXC1 FOXQ1 GABARAPL3 GLI3 GLRA3 GMDS GRIA3 GRIK2 HLX
HTR5A-AS1 IKBKB INPP5A INSIG1 ITGA1 JUN KCNK2 KIAA1217 LINC01550 LINC02694 LMX1B LPCAT1 LRP2 LRRC4C LY6S-AS1 MADD MITF MLN MMUT MTRNR2L9 MYBPC3 MYOC NUDT12 NXPH2 OPRD1
OR9G4 OTUD6A PARD3B PCDH11X PDE7B PIAS2 PJA2 PLEKHH2 POU3F3 PRIM2 PRRX1 PTPRD PTPRJ RAET1L RNGTT ROBO2 SAMD5 SCMH1 SFMBT1 SGCZ SLC25A26 SLC38A10 SLC66A1LP SLCO1B7 SMAD6
SOX14 ST7L STXBP5L TAFA4 TANC2 TBC1D4 TENM2 TEX11 TMCO1 TOX TRIT1 TTC1 TTLL11 UFM1 VPS13C WARS2 YTHDC2 ZFHX3 ZNF335 ZNF506 ZNF721 ZNF845

Gene list: Left intra-ocular pressure, corneal-compensated 5262 raw
